# severe combined immunodeficiency

Organism: Saccharomyces cerevisiae S288C
Source: Alliance of Genome Resources disease annotations
Evidence codes: IEA electronic annotation

A combined T cell and B cell immunodeficiency that is caused by a defect in infection-fighting immune cells resulting in individuals with non-functional immune systems.

Associated genes (3):
- PTP3 (tyrosine protein phosphatase PTP3): implicated via orthology, IEA based on PTPRC (Hsa)
- PTP1 (tyrosine protein phosphatase PTP1): implicated via orthology, IEA based on PTPRC (Hsa)
- AAH1 (adenine deaminase): implicated via orthology, IEA based on ADA (Hsa)

Further genes annotated to more specific terms (5):
ADK1, CRN1, PUP1, URA7, URA8

Identifier: DOID:627
Synonyms: Bare Lymphocyte Syndrome; bare lymphocyte syndromes; combined T and B cell inborn immunodeficiency; familial reticuloendothelioses; Familial Reticuloendotheliosis; SCID
Parent terms: is a combined immunodeficiency; is a Infant, Newborn, Diseases; is a DNA Repair-Deficiency Disorders
Child terms with annotated genes: Omenn syndrome (1); coronin-1A deficiency (1); reticular dysgenesis (1); severe combined immunodeficiency 105 (2); immunodeficiency 121 (1); severe combined immunodeficiency 104 (1); immunodeficiency 24 (2); adenosine deaminase deficiency (1)
